# response to angiotensin

Organism: Rattus norvegicus
Source: Gene Ontology annotations
Aspect: biological process
Evidence codes: IDA direct assay; IEP expression pattern; IMP mutant phenotype; ISO sequence orthology

Any process that results in a change in state or activity of a cell or an organism (in terms of movement, secretion, enzyme production, gene expression, etc.) as a result of an angiotensin stimulus. Angiotensin is any of three physiologically active peptides (angiotensin II, III, or IV) processed from angiotensinogen.

Genes annotated directly (25):
- Adora2b (adenosine A2B receptor): involved in, IMP PMID:26385692
- Agt (angiotensinogen): acts upstream of, ISO
- Agtr1a (angiotensin II receptor, type 1a): involved in, IEP PMID:8986922
- Agtr1b (angiotensin II receptor, type 1b): involved in, IEP PMID:8986922
- Capn1 (calpain 1): involved in, IMP PMID:21415394
- Col3a1 (collagen type III alpha 1 chain): involved in, ISO
- Comt (catechol-O-methyltransferase): acts upstream of or within, ISO
- Cybb (cytochrome b-245 beta chain): involved in, IEP PMID:11884382
- Fam3a (FAM3 metabolism regulating signaling molecule A): acts upstream of or within, ISO
- Gsk3b (glycogen synthase kinase 3 beta): involved in, IEP PMID:22982863
- Hspb1 (heat shock protein family B (small) member 1): involved in, IEP PMID:21931298
- Iqgap1 (IQ motif containing GTPase activating protein 1): involved in, IEP PMID:24247724
- Kl (Klotho): involved in, IEP PMID:11967236
- Lrrc25 (leucine rich repeat containing 25): acts upstream of or within, ISO
- Map3k7 (mitogen activated protein kinase kinase kinase 7): involved in, IEP PMID:30854566
- Mir27b (microRNA 27b): acts upstream of, ISO
- Prkcb (protein kinase C, beta): involved in, IDA PMID:11507002
- Prkcg (protein kinase C, gamma): involved in, IDA PMID:11507002
- Ptgs2 (prostaglandin-endoperoxide synthase 2): involved in, IEP PMID:21311042
- Ptpn1 (protein tyrosine phosphatase, non-receptor type 1): involved in, IEP PMID:22526299
- Rock1 (Rho-associated coiled-coil containing protein kinase 1): involved in, ISO
- Rock2 (Rho-associated coiled-coil containing protein kinase 2): involved in, ISO
- Scnn1a (sodium channel epithelial 1 subunit alpha): involved in, IEP PMID:19732740
- Smad3 (SMAD family member 3): acts upstream of, ISO
- Trim44 (tripartite motif-containing 44): involved in, IEP PMID:35855640

Further genes annotated to more specific terms (54):
- Ang2 (angiogenin, ribonuclease A family, member 2)
- Ddr2 (discoidin domain receptor tyrosine kinase 2)
- Arid1b (AT-rich interaction domain 1B)
- Sirt6 (sirtuin 6)
- Ptpn11 (protein tyrosine phosphatase, non-receptor type 11)
- Mas1 (MAS1 proto-oncogene, G protein-coupled receptor)
- Fat1 (FAT atypical cadherin 1)
- Slc30a10 (solute carrier family 30, member 10)
- Mrtfa (myocardin related transcription factor A)
- Ccn1 (cellular communication network factor 1)
- Rap1gds1 (Rap1 GTPase-GDP dissociation stimulator 1)
- Irs1 (insulin receptor substrate 1)
- Prkcd (protein kinase C, delta)
- Igf1r (insulin-like growth factor 1 receptor)
- Cdc6 (cell division cycle 6)
- Agtr2 (angiotensin II receptor, type 2)
- Dear (dual endothelin 1, angiotensin II receptor)
- Nr3c2 (nuclear receptor subfamily 3, group C, member 2)
- Slc26a6 (solute carrier family 26 member 6)
- Inhba (inhibin subunit beta A)
- Traf6 (TNF receptor associated factor 6)
- Brip1 (BRCA1 interacting DNA helicase 1)
- Kdm6a (lysine demethylase 6A)
- Fn1 (fibronectin 1)
- Src (SRC proto-oncogene, non-receptor tyrosine kinase)
- Serpine1 (serpin family E member 1)
- Cyba (cytochrome b-245 alpha chain)
- Hsf1 (heat shock transcription factor 1)
- Mir21 (microRNA 21)
- Cav1 (caveolin 1)
- Myocd (myocardin)
- Nmnat2 (nicotinamide nucleotide adenylyltransferase 2)
- Nfe2l2 (NFE2 like bZIP transcription factor 2)
- Ahcyl1 (adenosylhomocysteinase-like 1)
- Pla2g2a (phospholipase A2 group IIA)
- Nono (non-POU domain containing, octamer-binding)
- Nppa (natriuretic peptide A)
- Ca2 (carbonic anhydrase 2)
- Actn2 (actinin alpha 2)
- Mtus1 (microtubule associated scaffold protein 1)
- Agtrap (angiotensin II receptor-associated protein)
- Rela (RELA proto-oncogene, NF-kB subunit)
- Camk2a (calcium/calmodulin-dependent protein kinase II alpha)
- Fam114a1 (family with sequence similarity 114, member A1)
- Prkd1 (protein kinase D1)
- Nfkb1 (nuclear factor kappa B subunit 1)
- Myc (MYC proto-oncogene, bHLH transcription factor)
- Rac1 (Rac family small GTPase 1)
- Ace (angiotensin I converting enzyme)
- Nox1 (NADPH oxidase 1)
- Rbfox2 (RNA binding fox-1 homolog 2)
- Myh7 (myosin heavy chain 7)
- Pdgfb (platelet derived growth factor subunit B)
- Mas1l (MAS1 proto-oncogene like, G protein-coupled receptor)

Identifier: GO:1990776
Parent terms: is a response to peptide hormone
Child terms with annotated genes: cellular response to angiotensin (59)
